Transcription factor: ZNF843 (zinc finger protein 843)
Species: Homo sapiens
Database: ChEA3 tissue library, lymphatic
Content: genes co-expressed with the factor in samples of this tissue

Co-expressed genes (300):
ELOCP33, MTCO1P25, CRX, ZIM3, ATP1A4, KLB, STMND1, RP5-994D16.11, NEK5, CA14, SAG, CCDC38, DNAAF6, ZNF556, IGHVII-20-3, RP11-1348G14.1, ADGRD2, PDE11A, RP11-15G8.1, COX6B2, KCNJ14, DMBT1L1, CYP2W1, CDH15, CHGB,
NANOG, AC092933.4, KRT42P, LURAP1, IHO1, ZNF713, RPS11P6, SLC19A4P, KLHL33, ZNF321P, DISP2, KIAA1958, GSG1, RP11-382D8.5, RP11-77H9.1, RP11-791G16.2, MSNP1, LDHBP1, CTD-2651B20.5, TSPAN10, PIPSL, AC005176.2, MOBP, RP11-566K19.12, KCNA7,
HAP1, IZUMO2, GRK4, AC074019.2, CNOT4, CTC-539A10.7, ARMC3, MRPS17P1, RP11-586D19.1, CYP20A1, PCDHA4, IL5RA, HSPA1L, RP11-52B19.10, RP11-339B9.1, CTB-134H23.2, NRL, PDCD6IPP1, GSTT4, ZNF665, YWHAQP5, ZC3H8, RPS20P22, ASZ1, IGHVII-44-3,
RP11-503N18.5, TNPO1P1, CYP4F8, BNIP3P37, BNIP3P28, LRRD1, TUBD1, CCDC81, PRR19, RP11-804M7.1, TMPRSS12, TMEM236, KIF6, C1orf56, RPL12P8, RP1-34L19.1, SYCP1, RP11-209M4.1, CCDC27, AC110926.4, ZNF326, INGX, MGC2752, CFAP97D1, AC017081.1,
AC017081.3, AL353898.1, BOLL, ZNF157, ZNF793, GTF2IRD2, CEACAM22P, PRND, WNT9B, CFAP107, SH2D3A, RP1-303A1.1, OR7E94P, RP5-1000K24.2, STAC2, RIMKLA, RPS2P45, RP4-701O16.5, CFAP74, ZNF844, VN1R1, BEND2, KRTAP9-6, SPATA31C1, AC016712.1,
TMPRSS11BNL, RP11-570L14.1, SLC28A2, EIF2S3B, GRAMD4P3, MPLKIP, SLC25A41, MYCBPAP, AC008686.1, TERB1, MEIOC, CTD-2542C24.2, AGBL4, TRIM72, FOXL2NB, RP11-310N16.1, UBE2L5, CDHR4, AL354828.1, ZIK1P1, PRSS40A, SPATA24, AC018755.16, MKRN9P, RP11-486A14.1,
NPAP1P3, PCDHB1, PMCHL1, RP11-531F16.3, CA6, ZBTB8B, FRG2, AP3B2, ALKBH4, RP11-346I3.2, ARHGEF39, AARD, RP11-597G23.1, PDE6A, RP11-809N15.3, RPL21P122, MAGEA10, AC073065.3, MTCO3P21, ARSG, CACNG8, RP5-994D16.12, HNRNPA3P15, SLC25A21, S1PR2,
SMIM31, RPL29P25, AMIGO3, CTD-2192J16.24, SWSAP1, FCAR, PANO1, ATP1B4, MS4A10, TRMT9B, RPS7P14, PSMD10P2, PABPC1P10, AC020983.5, CIMAP1A, RHBG, GPATCH1, RP4-791C19.1, RP11-229P13.2, RP11-44D5.1, RAD9A, CTC-543D15.1, ZNF570, HYPK, FUT2BP,
RP11-266I3.1, AC012454.4, CYP3A43, MOGAT3, UBXN2A, LRRC37A7P, LRRC37A5P, RP11-307A17.2, TMEM130, RP11-428G5.4, CNN3P1, TMEM52B, RPL32P3, MAS1, NDE1P2, CIBAR1P2, RBM22P2, RSBN1L, RP11-466F5.9, NAP1L6P, RP11-364B6.2, FOXI3, PROSER3, RP3-514P16.1, TRAF6P1,
RTBDN, HMGB1P39, AC019070.1, RP11-51L5.7, RP11-680E19.1, VENTXP4, GSDMA, RASL10B, U91328.2, RP11-510I21.1, PTGES3P3, IGHVII-30-43, DDX10P2, CD300LD, XPA, XXBAC-B562F10.12, TCTN1, SLC25A6P6, ZNF736P8Y, RNF222, CXorf58, CHRNA7, TEFM, RP11-231P20.2, IGHV3OR16-12,
RP11-215G15.4, RNF5P1, HNRNPA1P12, AP000721.4, IGHV3-52, IGHV3-72, RNFT2, RP11-314A15.2, PRR27, RP5-935K16.2, RP11-435F17.1, AC007041.2, UQCRHL, AC016716.1, OR7A17, ARHGAP42P5, ZNF483, METTL22, RP11-208P4.1, PMS2P11, DPH6, CH507-42P11.1, NCAPD2P1, DMRTC1, SLC5A5,
PNLIPP1, FBXO36, PLA2G2C, RPS6P20, CFAP92, DIRAS2, STOML1, VSNL1, EFCAB10, THAP6, CTB-134H23.3, LRRC57, LRRFIP1P1, LRRC37A15P, KLC3, PCDHA10, FUNDC1, RP11-483G21.3, TMEM108, AC012066.1, RPL7P41, YAF2, RP11-386I23.1, NBPF17P, IFT22
